Organism: Homo sapiens
Source: miEAA, miRBase Seed family mature

microRNAs (1):
- hsa-miR-661

microRNA set: GCCUGGG
